# renal transplantation, rejection after

Organism: Homo sapiens
Source: Harmonizome dataset GAD Gene-Disease Associations
Set type: disease
Association: gene-disease associations curated from genetic association studies
Measurement: genetic association by data aggregation from genome-wide association and other genetic association studies

disease cluster belonging to disease group unknown (Genetic Association Database)

Genes (11):
- IL10 (interleukin 10)
- IL1A (interleukin 1 alpha)
- IL1B (interleukin 1 beta)
- IL1R1 (interleukin 1 receptor type 1)
- IL1RN (interleukin 1 receptor antagonist)
- IL4 (interleukin 4)
- IL4R (interleukin 4 receptor)
- IL6 (interleukin 6)
- LTA (lymphotoxin alpha)
- TGFB1 (transforming growth factor beta 1)
- TNF (tumor necrosis factor)
